Organism: Homo sapiens
Source: DSigDB
Evidence: PubChem bioassay activity

Targets (4):
- AR (androgen receptor): AR Potency (uM) 10.5196 uM
- NR3C1 (nuclear receptor subfamily 3 group C member 1)
- PPARG (peroxisome proliferator activated receptor gamma): Ratio Potency (uM) 4.06451 uM
- TDP1 (tyrosyl-DNA phosphodiesterase 1): Potency 4.1095 uM; Potency 5.0807 uM; Potency 5.1735 uM; Potency 7.1767 uM

Compound: thiostrepton
